Organism: Homo sapiens
Source: Rat Genome Database disease ontology annotations
Evidence codes: IAGP association of genotype and phenotype

Genes annotated directly (1):
- CYP2D6 (cytochrome P450 family 2 subfamily D member 6 (gene/pseudogene)): susceptibility, IAGP PMID:11927839

Disease: extrapyramidal and movement disease
Identifier: DOID:13839
Parent terms: is a movement disease
